# REACTOME_SIGNALING_BY_THE_B_CELL_RECEPTOR_BCR

Organism: Mus musculus
Source: MSigDB 2026.2.Mm, Reactome pathways

Signaling by the B Cell Receptor (BCR)

Members (192):
Dapp1, Ighv8-13, Ighv15-2, Igkv1-132, Nfatc3, Psmb7, Ighv1-54, Igkv20-101-2, Calm3, Trpc1, Igkv15-103, Sos1, Ighv1-62-2, Ighv1-74, Psmd7, Chuk, Ighv1-26, Psmd11, Igkv11-125, Fkbp1a, Kras, Igkv12-98, Igkv1-135, Ighv14-1, Ighv1-39,
Fbxw11, Psmb5, Psma1, Card11, Cd22, Ighv1-76, Ighv5-9-1, Grb2, Psmb3, Stim1, Ptpn6, Ikbkb, Igkv1-131, Ighv8-9, Ighv8-12, Ighv1-4, Ighv1-16, Nfkb1, Psma7, Ighv1-18, Psmd8, Ighv1-5, Ighv1-49, Ighv1-71, Psma2,
Psmb2, Ighv1-31, Pik3cd, Ighv1-24, Ighv11-1, Cd79b, Pik3r1, Ighv1-53, Ighv5-4, Ighv14-2, Nfkbia, Psmb4, Ighv1-85, Itpr2, Ighv1-56, Nfatc2, Ighv1-67, Ighv8-5, Psmc5, Rasgrp3, Ighv8-2, Ighv5-6, Psmd14, Ighv3-8, Ighv1-75,
Rel, Hras, Ighv1-42, Igkv18-36, Prkcb, Ighv1-9, Calm2, Ppp3ca, Cd19, Ighv3-3, Ighv1-69, Psmc6, Ighv1-78, Ighv1-62-3, Ighv1-12, Ighv1-55, Rasgrp1, Psmd1, Ighv1-7, Iglc1, Btk, Ighv1-66, Ighv1-77, Ighv1-37, Lyn,
Nck1, Psma4, Igkv8-21, Ighv1-64, Adrm1, Ighv14-4, Uba52, Rela, Psmc2, Ighv1-43, Psmc4, Ighv1-20, Ighv1-36, Ighv1-84, Ppp3r1, Nfkbie, Ighv1-63, Psma5, Psmc1, Ighv1-50, Bcl10, Ighv1-80, Nfkbib, Ighv1-23, Ighv8-6,
Blnk, Ighv8-11, Ighv5-9, Ighv1-81, Itpr3, Ighv1-72, Ubc, Ighv1-22, Ighv1-15, Itpr1, Psmb1, Ighv3-5, Ighv1-11, Ighv5-16, Ighv1-47, Ighv1-34, Ighv3-6, Sh3kbp1, Ikbkg, Igkv13-85, Ighv1-58, Psmd6, Ighv1-59, Pik3ap1, Ppp3cb,
Psmc3, Vav1, Malt1, Psmd12, Ighv1-19, Ighv1-82, Plcg2, Igkv1-35, Ighv1-52, Uba52rt, Ighv3-4, Ighv4-1, Igkv13-84, Psmd2, Ighv12-3, Cd79a, Calm1, Rps27a, Ighv1-61, Igkv1-133, Ubb, Igkv2-109, Ighv5-12, Iglc2, Psma6,
Psmd13, Ighv3-1, Ighv8-8, Syk, Ighv8-4, Ighv14-3, Cul1, Psma3, Psmd3, Skp1, Psmb6, Igkv17-121, Ighv11-2, Ighv5-2, Igll1, Igkv2-137, Ighv5-12-4

Exact source: R-MMU-983705
